Organism: Caenorhabditis elegans
Source: Alliance of Genome Resources curated wild-type expression

Genes expressed here (165):
- aha-1: (Nematoda Life Stage, in situ reporter) PMID:17606643
- syd-9: (Nematoda Life Stage, in situ reporter) PMID:17606643
- gcy-3: (Nematoda Life Stage, in situ reporter) PMID:16547101
- dmd-9: (L4 larva Ce, expression assay) PMID:36454093
- srd-33: (Nematoda Life Stage, in situ reporter) PMID:17606643
- ceh-21: (L4 larva Ce, in situ reporter) PMID:32814896
- nlp-14: (Nematoda Life Stage, in situ reporter) PMID:23577128; (Nematoda Life Stage, in situ reporter) PMID:11717458
- pcrg-1: (Nematoda Life Stage, in situ reporter) PMID:27193298
- eat-4: (Nematoda Life Stage, in situ reporter) PMID:24243022; (Nematoda Life Stage, in situ reporter) PMID:33378642
- del-3: (Nematoda Life Stage, in situ reporter) PMID:17606643
- unc-47: (Nematoda Life Stage, in situ reporter) PMID:27740909
- ceh-39: (L4 larva Ce, in situ reporter) PMID:32814896
- kvs-1: (Nematoda Life Stage, in situ reporter) PMID:12533541
- egl-2: (Nematoda Life Stage, in situ reporter) PMID:10559392
- ceh-79: (L4 larva Ce, in situ reporter) PMID:32814896
- ceh-82: (L4 larva Ce, in situ reporter) PMID:32814896
- slo-2: (Nematoda Life Stage, in situ reporter) PMID:17606643
- npr-18: (Nematoda Life Stage, in situ reporter) PMID:22124329
- K07C11.10: (Nematoda Life Stage, in situ reporter) PMID:15693946
- crh-1: (Nematoda Life Stage, in situ reporter) PMID:27720609
- gcy-1: (Nematoda Life Stage, in situ reporter) PMID:16547101
- tax-6: (Nematoda Life Stage, in situ reporter) PMID:11879652
- nlp-3: (Nematoda Life Stage, in situ reporter) PMID:30677018; (Nematoda Life Stage, in situ reporter) PMID:11717458
- H03A11.2: (Nematoda Life Stage, in situ reporter) PMID:17606643
- sul-2: (Nematoda Life Stage, in situ reporter) PMID:33397961
- dop-3: (Nematoda Life Stage, in situ reporter) PMID:17606643
- plc-1: (Nematoda Life Stage, in situ reporter) PMID:23887678
- osm-6: (Nematoda Life Stage, in situ reporter) PMID:19641012; (Nematoda Life Stage, in situ reporter) PMID:9475731
- tax-2 (Cyclic nucleotide-binding domain-containing protein): (Nematoda Life Stage, in situ reporter) PMID:8893026; (Nematoda Life Stage, in situ reporter) PMID:33378642
- flp-5: (Nematoda Life Stage, in situ reporter) PMID:28143932; (Nematoda Life Stage, in situ reporter) PMID:15236235; 1 more
- hlh-14 (Helix-loop-helix protein 14): (Nematoda Life Stage, in situ reporter) PMID:21698137
- ttx-7: (Nematoda Life Stage, in situ reporter) PMID:17158747
- gcy-4: (Nematoda Life Stage, in situ reporter) PMID:16547101
- nhr-36: (Nematoda Life Stage, in situ reporter) PMID:15620651
- cng-3: (Nematoda Life Stage, in situ reporter) PMID:23886944; (Nematoda Life Stage, in situ reporter) PMID:15530424; 1 more
- cank-26: (Nematoda Life Stage, in situ reporter) PMID:15693946
- trp-2: (Nematoda Life Stage, in situ reporter) PMID:19875417
- nlp-57: (Nematoda Life Stage, in situ reporter) PMID:19875417
- tax-4: (Nematoda Life Stage, in situ reporter) PMID:8893027
- arcp-1: (Nematoda Life Stage, in situ reporter) PMID:31757604
- tmc-1: (Nematoda Life Stage, in situ reporter) PMID:23364694
- lsy-2: (Nematoda Life Stage, in situ reporter) PMID:16291785
- mgl-3: (Nematoda Life Stage, in situ reporter) PMID:18680713; (Nematoda Life Stage, in situ reporter) PMID:33378642
- srab-14: (Nematoda Life Stage, in situ reporter) PMID:17606643
- nlp-60: (Nematoda Life Stage, in situ reporter) PMID:19875417
- ins-39: (Nematoda Life Stage, expression assay) PMID:38769103
- del-4: (Nematoda Life Stage, in situ reporter) PMID:29301909; (Nematoda Life Stage, in situ reporter) PMID:17606643
- daf-41 (Co-chaperone protein daf-41): (Nematoda Life Stage, in situ reporter) PMID:25830239
- C39D10.5: (Nematoda Life Stage, in situ reporter) PMID:19875417
- nhr-50: (Nematoda Life Stage, in situ reporter) PMID:17606643
- tba-9: (Nematoda Life Stage, in situ reporter) PMID:20421600
- nssp-63: (Nematoda Life Stage, in situ reporter) PMID:17606643
- clc-6 (Clc-like protein): (Nematoda Life Stage, in situ reporter) PMID:15693946
- ceh-88: (L4 larva Ce, in situ reporter) PMID:32814896
- osg-1: (Nematoda Life Stage, in situ reporter) PMID:25527286
- srg-30: (Nematoda Life Stage, in situ reporter) PMID:17606643
- mir-1821: (Nematoda Life Stage, in situ reporter) PMID:29481550
- flp-21: (Nematoda Life Stage, in situ reporter) PMID:14555955; (Nematoda Life Stage, in situ reporter) PMID:15236235
- clh-1: (Nematoda Life Stage, in situ reporter) PMID:33492228
- cup-5: (Nematoda Life Stage, in situ reporter) PMID:17606643
- spin-3: (Nematoda Life Stage, in situ reporter) PMID:28108553
- srh-74: (Nematoda Life Stage, in situ reporter) PMID:28108553
- eppl-1: (Nematoda Life Stage, in situ reporter) PMID:29301909
- che-1: (Nematoda Life Stage, in situ reporter) PMID:19641012; (Nematoda Life Stage, in situ reporter) PMID:12588839; 1 more
- ins-26: (Nematoda Life Stage, in situ reporter) PMID:25128585; (Nematoda Life Stage, in situ reporter) PMID:19875417
- src-1: (Nematoda Life Stage, in situ reporter) PMID:12527374
- gcy-19: (Nematoda Life Stage, in situ reporter) PMID:19875417; (Nematoda Life Stage, in situ reporter) PMID:16547101
- egl-4: (Nematoda Life Stage, in situ reporter) PMID:12571101
- die-1: (Nematoda Life Stage, in situ reporter) PMID:24361693; (Nematoda Life Stage, in situ reporter) PMID:23201143; 1 more
- npr-5: (Nematoda Life Stage, in situ reporter) PMID:19356718
- ins-22: (Nematoda Life Stage, in situ reporter) PMID:17606643; (Nematoda Life Stage, in situ reporter) PMID:19875417
- nssp-62: (Nematoda Life Stage, in situ reporter) PMID:19875417
- cng-2: (Nematoda Life Stage, in situ reporter) PMID:23886944
- lsy-27: (Nematoda Life Stage, in situ reporter) PMID:21555395
- ncs-1: (Nematoda Life Stage, in situ reporter) PMID:11343658; (Nematoda Life Stage, in situ reporter) PMID:28143932
- pnc-1: (Nematoda Life Stage, in situ reporter) PMID:24753121
- ceh-44: (L4 larva Ce, expression assay) PMID:32814896
- nlp-7: (Nematoda Life Stage, in situ reporter) PMID:11717458; (Nematoda Life Stage, in situ reporter) PMID:15620651; 1 more
- nhr-67: (Nematoda Life Stage, in situ reporter) PMID:19641012
- nphp-1: (Nematoda Life Stage, in situ reporter) PMID:15693946
- ceh-58: (L4 larva Ce, expression assay) PMID:32814896
- ptp-3: (Nematoda Life Stage, in situ reporter) PMID:30117807
- zig-1: (Nematoda Life Stage, in situ reporter) PMID:17606643
- npr-1 (Neuropeptide receptor npr-1): (Nematoda Life Stage, in situ reporter) PMID:12410311; (Nematoda Life Stage, in situ reporter) PMID:19349961; 1 more
- ceh-36: (L4 larva Ce, in situ reporter) PMID:32814896; (Nematoda Life Stage, in situ reporter) PMID:19641012; 3 more
- nsy-7: (Nematoda Life Stage, in situ reporter) PMID:19204119
- ceh-54: (L4 larva Ce, in situ reporter) PMID:32814896
- flp-13: (Nematoda Life Stage, in situ reporter) PMID:17606643; (Nematoda Life Stage, in situ reporter) PMID:17612406; 1 more
- pkc-1: (Nematoda Life Stage, in situ reporter) PMID:15920475
- sod-1: (Nematoda Life Stage, in situ reporter) PMID:29857312
- mir-273: (Nematoda Life Stage, in situ reporter) PMID:16099833
- nphp-4: (Nematoda Life Stage, in situ reporter) PMID:15693946
- ceh-89: (L4 larva Ce, expression assay) PMID:32814896
- ptb-1: (Nematoda Life Stage, in situ reporter) PMID:27198602
- srh-142: (Nematoda Life Stage, in situ reporter) PMID:29293491
- ceh-30: (L4 larva Ce, in situ reporter) PMID:32814896
- che-3: (Nematoda Life Stage, in situ reporter) PMID:10790327
- ceh-74: (L4 larva Ce, in situ reporter) PMID:32814896
- ncr-1: (Nematoda Life Stage, in situ reporter) PMID:15509773
- arrd-4: (Nematoda Life Stage, in situ reporter) PMID:15693946; (Nematoda Life Stage, in situ reporter) PMID:33378642
- dkf-2: (Nematoda Life Stage, in situ reporter) PMID:19671928
- C33A12.4: (Nematoda Life Stage, in situ reporter) PMID:15693946
- hen-1: (Nematoda Life Stage, immunohistochemistry) PMID:12062106; (Nematoda Life Stage, in situ reporter) PMID:16099833
- dyf-3: (Nematoda Life Stage, in situ reporter) PMID:15713455
- unc-5: (Nematoda Life Stage, in situ reporter) PMID:10631179
- elpc-3: (Nematoda Life Stage, in situ reporter) PMID:19593383
- R102.2: (Nematoda Life Stage, in situ reporter) PMID:17606643
- osm-3: (Nematoda Life Stage, in situ reporter) PMID:7714894
- ceh-100 (Homeobox domain-containing protein): (L4 larva Ce, expression assay) PMID:32814896
- mps-1: (Nematoda Life Stage, in situ reporter) PMID:12533541
- ugt-56: (Nematoda Life Stage, in situ reporter) PMID:19875417
- mir-124 (ncRNA): (Nematoda Life Stage, in situ reporter) PMID:20176573
- gcy-5: (Nematoda Life Stage, RNA in situ) PMID:31088904; (Nematoda Life Stage, in situ reporter) PMID:18677319; 2 more
- EGAP5.1: (Nematoda Life Stage, in situ reporter) PMID:19875417
- gpa-3: (Nematoda Life Stage, in situ reporter) PMID:9055081; (Nematoda Life Stage, in situ reporter) PMID:33378642
- fkh-8: (Nematoda Life Stage, in situ reporter) PMID:17606643
- trpa-2: (Nematoda Life Stage, in situ reporter) PMID:17606643
- flp-8: (Nematoda Life Stage, in situ reporter) PMID:10612695
- ceh-41 (Homeobox domain-containing protein): (L4 larva Ce, in situ reporter) PMID:32814896
- osm-9: (Nematoda Life Stage, in situ reporter) PMID:9334401
- mir-791 (miscRNA): (adult Ce, in situ reporter) PMID:27688400; (embryo Ce, in situ reporter) PMID:27688400; 1 more
- mir-793: (Nematoda Life Stage, in situ reporter) PMID:29481550
- dac-1: (Nematoda Life Stage, in situ reporter) PMID:15620651
- gpc-1: (Nematoda Life Stage, in situ reporter) PMID:33378642
- daf-25: (Nematoda Life Stage, in situ reporter) PMID:21124868
- ins-1: (Nematoda Life Stage, in situ reporter) PMID:16950159; (Nematoda Life Stage, in situ reporter) PMID:17079685
- sax-7: (Nematoda Life Stage, in situ reporter) PMID:30117807
- dlc-2: (Nematoda Life Stage, in situ reporter) PMID:21695221
- gcy-29 (Receptor-type guanylate cyclase gcy-29): (Nematoda Life Stage, in situ reporter) PMID:15620651; (Nematoda Life Stage, in situ reporter) PMID:16547101
- nhr-253: (Nematoda Life Stage, in situ reporter) PMID:17606643
- hlh-10: (Nematoda Life Stage, in situ reporter) PMID:17606643
- flp-25: (Nematoda Life Stage, in situ reporter) PMID:17606643
- nlp-5: (Nematoda Life Stage, in situ reporter) PMID:19875417
- fozi-1: (Nematoda Life Stage, in situ reporter) PMID:16887832
- gcy-12: (Nematoda Life Stage, in situ reporter) PMID:26434723
- jbts-14: (Nematoda Life Stage, in situ reporter) PMID:15693946
- csk-1: (Nematoda Life Stage, in situ reporter) PMID:12527374
- tyra-2: (Nematoda Life Stage, in situ reporter) PMID:31320626; (Nematoda Life Stage, in situ reporter) PMID:15953361
- sprr-2: (Nematoda Life Stage, in situ reporter) PMID:30779740
- ins-35: (Nematoda Life Stage, in situ reporter) PMID:25128585
- flp-6: (Nematoda Life Stage, in situ reporter) PMID:15236235; (Nematoda Life Stage, in situ reporter) PMID:12952888; 2 more
- pitp-1: (Nematoda Life Stage, in situ reporter) PMID:21502506
- ceh-48: (L4 larva Ce, in situ reporter) PMID:32814896
- flp-20 (FMRF-Like Peptide): (Nematoda Life Stage, in situ reporter) PMID:33378642; (Nematoda Life Stage, in situ reporter) PMID:15236235; 1 more
- del-2: (Nematoda Life Stage, in situ reporter) PMID:17606643
- srx-76: (Nematoda Life Stage, in situ reporter) PMID:17606643
- cog-1: (L4 larva Ce, in situ reporter) PMID:32814896; (Nematoda Life Stage, in situ reporter) PMID:12482710; 3 more
- unc-36: (Nematoda Life Stage, in situ reporter) PMID:16838374
- elpc-1: (Nematoda Life Stage, in situ reporter) PMID:19593383
- ztf-3 (C2H2-type domain-containing protein): (Nematoda Life Stage, in situ reporter) PMID:17606643
- npr-15: (Nematoda Life Stage, in situ reporter) PMID:22124329
- dop-5: (Nematoda Life Stage, in situ reporter) PMID:17606643
- ncx-4: (Nematoda Life Stage, in situ reporter) PMID:23893482
- dsc-1 (Homeobox protein dsc-1): (Nematoda Life Stage, in situ reporter) PMID:19875417; (Nematoda Life Stage, in situ reporter) PMID:16236771; 1 more
- tbb-4: (Nematoda Life Stage, in situ reporter) PMID:20421600
- gcy-22 (Receptor-type guanylate cyclase gcy-22): (Nematoda Life Stage, in situ reporter) PMID:16099833; (Nematoda Life Stage, expression assay) PMID:32916106
- ZK856.14: (Nematoda Life Stage, in situ reporter) PMID:17606643
- mapk-15: (Nematoda Life Stage, in situ reporter) PMID:28745435; (Nematoda Life Stage, in situ reporter) PMID:29301909
- unc-37: (Nematoda Life Stage, in situ reporter) PMID:12952888
- che-7: (Nematoda Life Stage, in situ reporter) PMID:31917862
- ceh-38: (Nematoda Life Stage, in situ reporter) PMID:17606643; (L4 larva Ce, in situ reporter) PMID:32814896
- che-6: (Nematoda Life Stage, in situ reporter) PMID:23886944
- lin-41: (Nematoda Life Stage, expression assay) PMID:35622497
- ddn-1: (Nematoda Life Stage, in situ reporter) PMID:29301909
- Y55D5A.1: (Nematoda Life Stage, in situ reporter) PMID:15693946

Structure: ASER
one member of Amphid neurons, single ciliated endings, probably chemo-sensory; project into ring via commissure from ventral ganglion, make diverse synaptic connections in ring neuropil
Identifier: WBbt:0003903
Parent terms: is a lateral ganglion right neuron; is a ASE; is a head neuron; is a embryonic cell; part of amphid right sensillum
